Gene set: PMC10168696-elife-81370.nxml--Flow DOWN
Species: Homo sapiens
Database: Enrichr library Rummagene signatures
Study: PMC10168696
Set type: gene sets mined from supplementary tables of open-access papers
Resource: https://rummagene.com/

Labelled down (27):
APLN ASCC3 BAX BUB3 CCNA2 CENPN CSE1L FANCI FJX1 INCENP KPNB1 LSS MAP4K4 MDM2 NCAPD2 NCAPG2 NSD2 PCCB PCNA RFWD3 RNPEP RRM2 SLC25A5 SSU72 TK1
TOMM40 UBE2S
